ichthyosis follicularis-alopecia-photophobia syndrome 1
Homo sapiens, Alliance of Genome Resources disease annotations

A syndrome characterized by ichthyosis follicularis, atrichia, and photophobia that has material basis in hemizygous or homozygous mutation in the MBTPS2 gene on chromosome Xp22.12.

Identifier: DOID:0111821
Synonyms: ichthyosis follicularis, atrichia, and photophobia with or without brain anomalies, retardation, ectodermal dysplasia, skeletal malformations, Hirschsprung disease, ear/eye anomalies, cleft palate/cryptorchidism, and kidney dysplasia/hypoplasia; ichthyosis follicularis-atrichia-photophobia syndrome 1; IFAP1; IFAP syndrome 1; IFAP syndrome-1 with or without Bresheck syndrome; IFAP syndrome with or without Bresheck syndrome
Parent terms: is a X-linked recessive disease; is a IFAP Syndrome
Evidence codes: IAGP association of genotype and phenotype

Associated genes (1):
- MBTPS2 (membrane bound transcription factor peptidase, site 2): implicated, IAGP
